negative regulation of chromatin binding
Mus musculus, Gene Ontology annotations

Any process that stops or reduces the frequency, rate or extent of chromatin binding. Chromatin binding is the selective interaction with chromatin, the network of fibers of DNA, protein, and sometimes RNA, that make up the chromosomes of the eukaryotic nucleus during interphase.

Identifier: GO:0035562
Parent terms: is a negative regulation of binding
Aspect: biological process
Evidence codes: ISS sequence or structural similarity

Genes annotated directly (1):
- Wapl (WAPL cohesin release factor): involved in, ISS
